Disease: Optic Disk Drusen
Species: Homo sapiens
Database: DisGeNET, all sources
UMLS: C0029128
Class: Disease or Syndrome

Score 0.1 to 0.3 (4):
MFRP, EFEMP1, MTOR, RHO

Score below 0.1, mostly text-mined (2):
PLXNA2, FLVCR2
